Organism: Homo sapiens
Source: miEAA, KEGG mature

microRNAs (1214):
hsa-miR-1225-3p, hsa-miR-376a-5p, hsa-miR-4295, hsa-miR-30d-5p, hsa-miR-3147, hsa-miR-383-5p, hsa-miR-1285-3p, hsa-miR-7855-5p, hsa-miR-4310, hsa-miR-7157-5p, hsa-miR-6504-3p, hsa-miR-4436b-5p, hsa-miR-3197, hsa-miR-6794-5p, hsa-miR-6737-5p, hsa-miR-6895-3p, hsa-miR-6127, hsa-miR-577, hsa-miR-323b-3p, hsa-miR-3189-5p, hsa-miR-6788-5p, hsa-miR-6804-3p, hsa-miR-4486, hsa-miR-203a-3p, hsa-miR-7975,
hsa-miR-7846-3p, hsa-miR-3619-5p, hsa-miR-519c-3p, hsa-miR-548h-5p, hsa-miR-4505, hsa-miR-4520-5p, hsa-miR-6890-3p, hsa-miR-6512-3p, hsa-miR-548y, hsa-miR-3917, hsa-miR-8073, hsa-miR-4284, hsa-miR-6778-3p, hsa-miR-4767, hsa-miR-6503-3p, hsa-miR-297, hsa-miR-222-3p, hsa-miR-4768-5p, hsa-miR-383-3p, hsa-miR-6764-5p, hsa-miR-155-5p, hsa-miR-3614-5p, hsa-miR-301a-3p, hsa-miR-4257, hsa-miR-4795-5p,
hsa-miR-761, hsa-miR-181b-5p, hsa-miR-208a-5p, hsa-miR-4495, hsa-miR-6879-3p, hsa-miR-5680, hsa-miR-585-3p, hsa-miR-6808-5p, hsa-miR-548x-3p, hsa-miR-4706, hsa-miR-4701-5p, hsa-miR-4796-3p, hsa-miR-23a-3p, hsa-miR-5100, hsa-miR-595, hsa-miR-1246, hsa-miR-4327, hsa-miR-8080, hsa-miR-4686, hsa-miR-7849-3p, hsa-miR-4502, hsa-miR-92a-2-5p, hsa-miR-15b-5p, hsa-miR-193b-5p, hsa-miR-146a-3p,
hsa-miR-6830-3p, hsa-miR-494-5p, hsa-miR-182-5p, hsa-miR-23a-5p, hsa-miR-520h, hsa-miR-6837-5p, hsa-miR-101-3p, hsa-miR-127-5p, hsa-miR-6722-3p, hsa-miR-3180, hsa-miR-34a-3p, hsa-miR-33a-3p, hsa-miR-6500-5p, hsa-miR-5003-3p, hsa-miR-5189-5p, hsa-miR-3934-5p, hsa-miR-4485-5p, hsa-miR-1305, hsa-miR-4756-5p, hsa-miR-6075, hsa-miR-6508-3p, hsa-miR-3074-3p, hsa-miR-526b-3p, hsa-miR-6746-3p, hsa-miR-4325,
hsa-miR-3155a, hsa-miR-4537, hsa-miR-6797-5p, hsa-miR-548az-5p, hsa-miR-208b-5p, hsa-miR-3714, hsa-miR-519b-3p, hsa-miR-4433a-5p, hsa-miR-6848-3p, hsa-miR-4286, hsa-miR-657, hsa-miR-593-3p, hsa-miR-1207-5p, hsa-miR-4265, hsa-miR-3184-3p, hsa-miR-1260a, hsa-miR-1237-5p, hsa-miR-2276-5p, hsa-miR-3675-3p, hsa-miR-665, hsa-miR-1251-3p, hsa-miR-103a-2-5p, hsa-miR-5197-3p, hsa-miR-513a-5p, hsa-miR-574-5p,
hsa-miR-6864-3p, hsa-miR-1292-3p, hsa-miR-6867-5p, hsa-miR-8070, hsa-miR-559, hsa-miR-6871-3p, hsa-miR-6769b-3p, hsa-miR-3688-5p, hsa-miR-625-3p, hsa-miR-378j, hsa-miR-1180-5p, hsa-miR-548j-5p, hsa-miR-490-3p, hsa-miR-6504-5p, hsa-miR-548au-5p, hsa-miR-548f-3p, hsa-miR-6771-3p, hsa-miR-548j-3p, hsa-miR-4725-5p, hsa-miR-3199, hsa-miR-4423-5p, hsa-miR-5196-5p, hsa-miR-3974, hsa-miR-484, hsa-miR-6836-3p,
hsa-miR-4716-3p, hsa-miR-98-5p, hsa-miR-4534, hsa-miR-541-5p, hsa-miR-34b-3p, hsa-miR-192-5p, hsa-miR-5697, hsa-miR-452-3p, hsa-miR-548g-5p, hsa-miR-7851-3p, hsa-miR-3611, hsa-let-7d-5p, hsa-miR-4680-5p, hsa-miR-6769a-5p, hsa-miR-1909-5p, hsa-miR-4794, hsa-miR-8054, hsa-miR-2116-5p, hsa-miR-204-5p, hsa-let-7i-5p, hsa-miR-500b-3p, hsa-miR-5011-5p, hsa-miR-1273h-5p, hsa-miR-4697-5p, hsa-miR-3665,
hsa-miR-4472, hsa-miR-3921, hsa-miR-4710, hsa-miR-3190-3p, hsa-miR-6865-3p, hsa-miR-4744, hsa-miR-6874-5p, hsa-miR-548x-5p, hsa-miR-3157-5p, hsa-let-7a-5p, hsa-miR-6734-3p, hsa-miR-4753-3p, hsa-miR-877-3p, hsa-miR-6893-3p, hsa-miR-302d-3p, hsa-miR-5701, hsa-miR-103a-3p, hsa-miR-519a-3p, hsa-miR-3191-5p, hsa-miR-515-5p, hsa-miR-4732-3p, hsa-miR-548ah-5p, hsa-miR-5193, hsa-miR-1271-3p, hsa-miR-6501-5p,
hsa-miR-6717-5p, hsa-miR-4717-5p, hsa-let-7f-5p, hsa-miR-548am-3p, hsa-miR-5582-3p, hsa-miR-640, hsa-miR-6861-5p, hsa-miR-219b-3p, hsa-miR-3194-3p, hsa-miR-3606-5p, hsa-miR-3686, hsa-miR-543, hsa-miR-6886-3p, hsa-miR-658, hsa-miR-4318, hsa-miR-323b-5p, hsa-miR-1228-5p, hsa-miR-423-5p, hsa-miR-6771-5p, hsa-miR-3924, hsa-miR-6080, hsa-let-7b-5p, hsa-miR-30b-5p, hsa-miR-6892-3p, hsa-miR-4793-5p,
hsa-miR-145-3p, hsa-miR-216a-3p, hsa-miR-4439, hsa-miR-4251, hsa-miR-548ar-3p, hsa-miR-6818-5p, hsa-miR-6768-5p, hsa-miR-6748-5p, hsa-miR-1265, hsa-miR-4753-5p, hsa-miR-6821-5p, hsa-miR-363-3p, hsa-miR-3609, hsa-miR-519d-3p, hsa-miR-4695-5p, hsa-miR-4425, hsa-miR-6768-3p, hsa-miR-548aa, hsa-miR-7160-5p, hsa-miR-8076, hsa-miR-6851-5p, hsa-miR-7162-3p, hsa-miR-4533, hsa-miR-204-3p, hsa-miR-7161-3p,
hsa-miR-4749-3p, hsa-miR-6758-5p, hsa-miR-6732-3p, hsa-miR-3622b-3p, hsa-miR-1266-5p, hsa-miR-4649-3p, hsa-miR-6871-5p, hsa-miR-214-3p, hsa-miR-548bb-3p, hsa-miR-3938, hsa-miR-181a-5p, hsa-miR-655-5p, hsa-miR-4263, hsa-miR-302c-3p, hsa-miR-548d-5p, hsa-miR-7151-5p, hsa-miR-6817-3p, hsa-miR-4709-3p, hsa-miR-4293, hsa-miR-454-5p, hsa-miR-8083, hsa-miR-1226-3p, hsa-miR-3620-3p, hsa-miR-106b-5p, hsa-miR-607,
hsa-miR-6759-5p, hsa-miR-5011-3p, hsa-miR-3944-5p, hsa-miR-6811-3p, hsa-miR-4433a-3p, hsa-miR-4262, hsa-miR-6076, hsa-miR-181c-5p, hsa-miR-7705, hsa-miR-942-5p, hsa-miR-6885-3p, hsa-miR-4435, hsa-miR-5698, hsa-miR-3667-3p, hsa-miR-6782-5p, hsa-miR-4320, hsa-miR-203b-3p, hsa-miR-130b-3p, hsa-miR-6739-3p, hsa-miR-6856-5p, hsa-miR-323a-5p, hsa-miR-519e-5p, hsa-miR-1260b, hsa-miR-3689b-3p, hsa-miR-6791-3p,
hsa-miR-4700-3p, hsa-miR-548k, hsa-miR-4258, hsa-miR-2113, hsa-miR-492, hsa-miR-378a-5p, hsa-miR-6088, hsa-miR-6514-3p, hsa-miR-302f, hsa-miR-637, hsa-miR-3176, hsa-miR-372-5p, hsa-miR-4770, hsa-miR-6744-3p, hsa-miR-6747-5p, hsa-miR-588, hsa-miR-541-3p, hsa-miR-551b-3p, hsa-miR-4316, hsa-miR-4779, hsa-miR-373-3p, hsa-miR-4774-5p, hsa-miR-619-5p, hsa-miR-4735-3p, hsa-miR-124-3p,
hsa-miR-6796-5p, hsa-miR-3674, hsa-miR-6887-3p, hsa-miR-4693-3p, hsa-miR-3126-5p, hsa-miR-92a-3p, hsa-miR-940, hsa-miR-7156-3p, hsa-miR-4488, hsa-miR-3682-3p, hsa-miR-4539, hsa-miR-7843-3p, hsa-miR-564, hsa-miR-765, hsa-miR-6875-5p, hsa-miR-654-5p, hsa-miR-3922-3p, hsa-miR-3160-3p, hsa-miR-7-5p, hsa-miR-6079, hsa-miR-4508, hsa-miR-6779-5p, hsa-miR-539-5p, hsa-miR-6773-3p, hsa-miR-3187-3p,
hsa-miR-5588-5p, hsa-miR-1295a, hsa-miR-6800-3p, hsa-miR-548ae-3p, hsa-miR-548l, hsa-miR-5683, hsa-miR-422a, hsa-miR-99a-5p, hsa-miR-6774-5p, hsa-miR-424-3p, hsa-miR-3170, hsa-miR-30d-3p, hsa-miR-570-3p, hsa-miR-1910-3p, hsa-miR-1200, hsa-miR-30c-1-3p, hsa-miR-548t-3p, hsa-miR-548aj-3p, hsa-miR-214-5p, hsa-miR-558, hsa-miR-4690-3p, hsa-miR-548az-3p, hsa-miR-6083, hsa-miR-7111-5p, hsa-miR-6855-3p,
hsa-miR-6512-5p, hsa-miR-4530, hsa-miR-645, hsa-miR-576-5p, hsa-miR-4287, hsa-miR-302e, hsa-miR-6720-5p, hsa-miR-3619-3p, hsa-miR-4793-3p, hsa-miR-93-3p, hsa-miR-6131, hsa-miR-6833-5p, hsa-miR-3171, hsa-miR-1250-3p, hsa-miR-1343-3p, hsa-miR-3691-3p, hsa-miR-4421, hsa-miR-4650-3p, hsa-miR-142-5p, hsa-miR-330-3p, hsa-miR-4458, hsa-miR-1297, hsa-miR-4313, hsa-miR-660-3p, hsa-miR-6513-5p,
hsa-miR-766-3p, hsa-miR-562, hsa-miR-6848-5p, hsa-miR-6072, hsa-miR-338-3p, hsa-miR-5682, hsa-miR-548o-3p, hsa-miR-100-5p, hsa-miR-5571-5p, hsa-miR-1233-3p, hsa-miR-3622b-5p, hsa-miR-193b-3p, hsa-miR-4290, hsa-miR-24-3p, hsa-miR-644a, hsa-miR-450a-1-3p, hsa-miR-16-5p, hsa-miR-8055, hsa-miR-3135b, hsa-miR-4510, hsa-miR-4720-5p, hsa-miR-6783-5p, hsa-miR-4708-5p, hsa-miR-6807-5p, hsa-miR-5006-5p,
hsa-miR-548ao-5p, hsa-miR-1273c, hsa-miR-181d-5p, hsa-miR-718, hsa-miR-4653-5p, hsa-miR-433-3p, hsa-miR-4722-3p, hsa-miR-30b-3p, hsa-miR-1244, hsa-miR-3664-3p, hsa-miR-4739, hsa-miR-3177-3p, hsa-miR-4799-3p, hsa-miR-33b-5p, hsa-miR-6746-5p, hsa-miR-324-5p, hsa-miR-613, hsa-miR-147a, hsa-miR-582-5p, hsa-miR-4684-3p, hsa-miR-186-5p, hsa-miR-491-5p, hsa-miR-4726-5p, hsa-miR-4280, hsa-miR-1288-5p,
hsa-miR-552-5p, hsa-miR-6511a-5p, hsa-miR-6515-5p, hsa-miR-3689c, hsa-miR-3159, hsa-miR-10b-5p, hsa-miR-18a-3p, hsa-miR-342-5p, hsa-miR-548ay-5p, hsa-miR-3120-3p, hsa-miR-4712-3p, hsa-miR-1268a, hsa-miR-1976, hsa-miR-30e-3p, hsa-miR-33a-5p, hsa-miR-6814-5p, hsa-miR-6715b-5p, hsa-miR-1277-5p, hsa-miR-6778-5p, hsa-miR-6783-3p, hsa-miR-4740-3p, hsa-miR-4689, hsa-miR-370-3p, hsa-miR-6832-3p, hsa-miR-1914-5p,
hsa-miR-335-5p, hsa-miR-345-3p, hsa-miR-512-3p, hsa-miR-4672, hsa-miR-3929, hsa-miR-6884-5p, hsa-miR-3689a-3p, hsa-miR-4468, hsa-miR-1229-5p, hsa-miR-23b-5p, hsa-miR-6761-5p, hsa-miR-7155-3p, hsa-miR-3614-3p, hsa-miR-4674, hsa-miR-1470, hsa-miR-4644, hsa-miR-654-3p, hsa-miR-7156-5p, hsa-miR-4645-3p, hsa-miR-548ar-5p, hsa-miR-196a-3p, hsa-miR-3184-5p, hsa-miR-548am-5p, hsa-miR-6764-3p, hsa-miR-215-3p,
hsa-miR-4660, hsa-miR-3156-5p, hsa-miR-4322, hsa-miR-1915-5p, hsa-miR-6818-3p, hsa-miR-526b-5p, hsa-miR-6888-5p, hsa-miR-6880-5p, hsa-miR-550a-3-5p, hsa-miR-7856-5p, hsa-miR-6802-3p, hsa-miR-4763-5p, hsa-miR-638, hsa-miR-520c-3p, hsa-miR-1227-3p, hsa-miR-6089, hsa-miR-650, hsa-miR-20a-3p, hsa-miR-5186, hsa-miR-5692a, hsa-miR-583, hsa-miR-3689d, hsa-miR-5695, hsa-miR-454-3p, hsa-miR-4294,
hsa-miR-3119, hsa-miR-6081, hsa-miR-4664-5p, hsa-miR-6881-5p, hsa-miR-4711-3p, hsa-miR-133a-3p, hsa-miR-1911-3p, hsa-miR-3978, hsa-miR-130a-3p, hsa-miR-6847-3p, hsa-miR-361-5p, hsa-miR-4787-5p, hsa-miR-7152-5p, hsa-miR-744-5p, hsa-miR-548c-3p, hsa-miR-6888-3p, hsa-miR-548t-5p, hsa-miR-377-5p, hsa-miR-4728-3p, hsa-miR-3918, hsa-miR-6831-5p, hsa-miR-2861, hsa-miR-6798-5p, hsa-miR-4452, hsa-miR-597-5p,
hsa-miR-6760-3p, hsa-miR-4695-3p, hsa-miR-30c-5p, hsa-miR-4768-3p, hsa-miR-873-5p, hsa-miR-1304-5p, hsa-miR-874-3p, hsa-miR-4776-3p, hsa-miR-1-5p, hsa-miR-877-5p, hsa-miR-4736, hsa-miR-4469, hsa-miR-378a-3p, hsa-miR-4772-5p, hsa-miR-615-3p, hsa-miR-23b-3p, hsa-miR-4715-3p, hsa-miR-548h-3p, hsa-miR-1301-3p, hsa-miR-548ae-5p, hsa-miR-6842-5p, hsa-miR-379-5p, hsa-miR-3926, hsa-miR-4252, hsa-miR-4662b,
hsa-miR-192-3p, hsa-miR-340-5p, hsa-miR-3613-3p, hsa-miR-6729-3p, hsa-miR-6727-3p, hsa-miR-3132, hsa-miR-7154-3p, hsa-miR-136-3p, hsa-miR-548q, hsa-miR-22-5p, hsa-miR-7106-5p, hsa-miR-3617-3p, hsa-miR-8085, hsa-miR-7150, hsa-miR-3915, hsa-miR-8068, hsa-miR-623, hsa-miR-125b-5p, hsa-miR-6870-5p, hsa-miR-593-5p, hsa-miR-25-3p, hsa-miR-4465, hsa-miR-1-3p, hsa-miR-298, hsa-miR-4652-3p,
hsa-miR-30e-5p, hsa-miR-580-3p, hsa-miR-6132, hsa-miR-4755-5p, hsa-miR-367-3p, hsa-miR-5587-5p, hsa-miR-153-5p, hsa-miR-1267, hsa-miR-4758-3p, hsa-miR-551a, hsa-miR-3672, hsa-miR-3688-3p, hsa-miR-6765-3p, hsa-miR-4668-3p, hsa-miR-6747-3p, hsa-miR-5580-5p, hsa-miR-6840-3p, hsa-miR-6821-3p, hsa-miR-500a-3p, hsa-miR-140-3p, hsa-miR-548an, hsa-miR-6852-3p, hsa-miR-149-5p, hsa-miR-616-5p, hsa-miR-4760-3p,
hsa-miR-6749-3p, hsa-miR-3662, hsa-miR-4668-5p, hsa-miR-374a-5p, hsa-miR-6752-3p, hsa-miR-7113-3p, hsa-miR-1245a, hsa-miR-6883-3p, hsa-miR-4772-3p, hsa-miR-122-5p, hsa-miR-6760-5p, hsa-miR-29b-2-5p, hsa-miR-4677-5p, hsa-miR-3681-3p, hsa-miR-6890-5p, hsa-miR-876-3p, hsa-miR-520e-3p, hsa-miR-3911, hsa-miR-5589-5p, hsa-miR-4456, hsa-miR-4517, hsa-miR-6780a-5p, hsa-miR-4738-3p, hsa-miR-6729-5p, hsa-miR-4743-3p,
hsa-miR-548as-5p, hsa-miR-520a-3p, hsa-miR-498-5p, hsa-miR-211-5p, hsa-miR-6787-3p, hsa-miR-4781-3p, hsa-miR-3064-3p, hsa-miR-518c-5p, hsa-miR-374a-3p, hsa-miR-7110-3p, hsa-miR-7977, hsa-miR-1324, hsa-miR-3190-5p, hsa-miR-635, hsa-miR-548i, hsa-miR-6850-3p, hsa-miR-6849-3p, hsa-miR-4635, hsa-miR-548ak, hsa-miR-6751-5p, hsa-miR-1909-3p, hsa-miR-185-5p, hsa-miR-329-3p, hsa-miR-1248, hsa-miR-6129,
hsa-miR-520g-3p, hsa-miR-1229-3p, hsa-miR-4763-3p, hsa-miR-193a-3p, hsa-miR-6839-5p, hsa-miR-1323, hsa-miR-6833-3p, hsa-miR-3680-3p, hsa-miR-30c-2-3p, hsa-miR-4328, hsa-miR-548ac, hsa-miR-146a-5p, hsa-miR-3155b, hsa-miR-4666b, hsa-miR-550b-2-5p, hsa-miR-887-5p, hsa-miR-6715a-3p, hsa-miR-6868-3p, hsa-miR-1233-5p, hsa-miR-6134, hsa-miR-8082, hsa-miR-6867-3p, hsa-miR-548av-3p, hsa-miR-548a-3p, hsa-miR-3128,
hsa-miR-582-3p, hsa-miR-3201, hsa-miR-513c-5p, hsa-miR-4302, hsa-miR-4269, hsa-miR-3663-5p, hsa-miR-4478, hsa-miR-3143, hsa-miR-548f-5p, hsa-miR-371a-5p, hsa-miR-9500, hsa-miR-150-5p, hsa-miR-132-3p, hsa-miR-520f-3p, hsa-miR-6500-3p, hsa-miR-1294, hsa-miR-6893-5p, hsa-miR-96-5p, hsa-miR-4682, hsa-miR-587, hsa-miR-769-5p, hsa-miR-590-3p, hsa-miR-215-5p, hsa-miR-302b-3p, hsa-miR-661,
hsa-miR-4299, hsa-miR-3136-3p, hsa-miR-4518, hsa-miR-221-5p, hsa-miR-6819-3p, hsa-miR-6516-5p, hsa-miR-326, hsa-miR-1264, hsa-miR-4747-5p, hsa-miR-3922-5p, hsa-miR-7158-3p, hsa-miR-612, hsa-miR-19a-3p, hsa-miR-651-3p, hsa-miR-513b-3p, hsa-miR-5000-5p, hsa-miR-4714-5p, hsa-let-7g-5p, hsa-miR-4487, hsa-miR-624-5p, hsa-miR-6843-3p, hsa-miR-329-5p, hsa-miR-4716-5p, hsa-miR-1247-3p, hsa-miR-4657,
hsa-miR-342-3p, hsa-miR-5787, hsa-miR-194-3p, hsa-miR-5699-3p, hsa-miR-26a-5p, hsa-miR-4791, hsa-miR-3136-5p, hsa-miR-6130, hsa-miR-146b-5p, hsa-miR-1234-3p, hsa-miR-891a-3p, hsa-miR-92b-3p, hsa-miR-3196, hsa-miR-4646-5p, hsa-miR-4783-5p, hsa-miR-504-5p, hsa-miR-373-5p, hsa-miR-8485, hsa-miR-10a-5p, hsa-miR-670-3p, hsa-miR-642b-3p, hsa-miR-6863, hsa-miR-542-5p, hsa-miR-548w, hsa-miR-5089-3p,
hsa-miR-6894-3p, hsa-miR-1207-3p, hsa-miR-372-3p, hsa-miR-4707-3p, hsa-miR-504-3p, hsa-miR-3134, hsa-miR-26b-5p, hsa-miR-5700, hsa-miR-4789-5p, hsa-miR-3149, hsa-miR-548ap-3p, hsa-miR-4291, hsa-miR-6844, hsa-miR-6813-3p, hsa-miR-548ad-5p, hsa-miR-20b-5p, hsa-miR-375-3p, hsa-miR-4708-3p, hsa-miR-625-5p, hsa-miR-4454, hsa-miR-519d-5p, hsa-miR-5189-3p, hsa-miR-1236-3p, hsa-miR-3679-3p, hsa-miR-769-3p,
hsa-miR-6516-3p, hsa-miR-4649-5p, hsa-miR-4515, hsa-miR-412-3p, hsa-miR-7107-5p, hsa-miR-6877-3p, hsa-miR-3943, hsa-miR-17-3p, hsa-miR-6086, hsa-miR-7847-3p, hsa-miR-548bb-5p, hsa-miR-4430, hsa-miR-548c-5p, hsa-miR-378g, hsa-miR-6741-5p, hsa-miR-5681b, hsa-miR-4306, hsa-miR-5693, hsa-miR-5690, hsa-miR-195-5p, hsa-miR-5586-5p, hsa-miR-181c-3p, hsa-miR-365a-5p, hsa-miR-206, hsa-miR-544b,
hsa-miR-938, hsa-miR-30a-5p, hsa-miR-573, hsa-miR-6830-5p, hsa-miR-1224-5p, hsa-miR-371b-3p, hsa-miR-5047, hsa-miR-4647, hsa-miR-1296-5p, hsa-miR-330-5p, hsa-miR-5006-3p, hsa-miR-4694-3p, hsa-miR-365b-5p, hsa-miR-3646, hsa-miR-6722-5p, hsa-miR-4684-5p, hsa-miR-4500, hsa-miR-95-5p, hsa-miR-4659a-5p, hsa-miR-222-5p, hsa-miR-143-3p, hsa-miR-4437, hsa-miR-217-5p, hsa-miR-1303, hsa-miR-4778-5p,
hsa-miR-28-5p, hsa-miR-6721-5p, hsa-miR-1298-5p, hsa-miR-320a-3p, hsa-miR-6784-3p, hsa-miR-567, hsa-miR-483-3p, hsa-miR-4279, hsa-miR-331-3p, hsa-miR-125a-5p, hsa-miR-96-3p, hsa-miR-4484, hsa-miR-5089-5p, hsa-miR-6840-5p, hsa-miR-548ah-3p, hsa-miR-3612, hsa-miR-210-5p, hsa-miR-130b-5p, hsa-miR-1321, hsa-miR-107, hsa-miR-129-5p, hsa-miR-221-3p, hsa-miR-6797-3p, hsa-miR-433-5p, hsa-miR-6787-5p,
hsa-miR-6733-5p, hsa-miR-4282, hsa-miR-3157-3p, hsa-miR-663a, hsa-miR-148b-3p, hsa-miR-6858-5p, hsa-miR-6829-3p, hsa-miR-4474-3p, hsa-miR-4755-3p, hsa-miR-5699-5p, hsa-miR-8066, hsa-miR-6827-5p, hsa-miR-3649, hsa-miR-4685-5p, hsa-miR-455-5p, hsa-miR-548aw, hsa-miR-548d-3p, hsa-miR-302a-3p, hsa-miR-3529-5p, hsa-miR-3169, hsa-miR-4643, hsa-miR-1258, hsa-miR-339-5p, hsa-miR-4266, hsa-miR-4775,
hsa-miR-301b-3p, hsa-miR-139-5p, hsa-miR-5691, hsa-miR-3140-5p, hsa-miR-3153, hsa-miR-6513-3p, hsa-miR-3652, hsa-miR-3116, hsa-miR-3909, hsa-miR-4477b, hsa-miR-21-5p, hsa-miR-6769b-5p, hsa-miR-6793-3p, hsa-miR-196a-5p, hsa-miR-3692-5p, hsa-miR-3913-5p, hsa-miR-6752-5p, hsa-miR-6873-3p, hsa-miR-4640-5p, hsa-miR-2276-3p, hsa-miR-4749-5p, hsa-miR-520d-3p, hsa-miR-3180-3p, hsa-miR-5004-5p, hsa-miR-3910,
hsa-miR-132-5p, hsa-miR-6889-3p, hsa-miR-548a-5p, hsa-miR-552-3p, hsa-miR-3148, hsa-miR-3183, hsa-miR-6781-5p, hsa-miR-3927-3p, hsa-miR-34a-5p, hsa-miR-890, hsa-miR-589-5p, hsa-miR-125a-3p, hsa-miR-6869-5p, hsa-miR-6877-5p, hsa-miR-634, hsa-miR-8079, hsa-miR-5088-3p, hsa-miR-1295b-3p, hsa-miR-548av-5p, hsa-miR-3187-5p, hsa-miR-6852-5p, hsa-miR-9-3p, hsa-miR-93-5p, hsa-miR-6824-3p, hsa-miR-8052,
hsa-miR-675-3p, hsa-miR-4513, hsa-miR-4735-5p, hsa-miR-1306-5p, hsa-miR-136-5p, hsa-miR-6799-5p, hsa-miR-6812-5p, hsa-miR-4491, hsa-miR-1915-3p, hsa-miR-4802-5p, hsa-miR-5579-5p, hsa-miR-548ap-5p, hsa-miR-6883-5p, hsa-miR-15a-5p, hsa-miR-3928-3p, hsa-miR-4709-5p, hsa-miR-7110-5p, hsa-miR-4683, hsa-miR-199b-5p, hsa-miR-6785-5p, hsa-miR-1281, hsa-miR-664a-5p, hsa-miR-324-3p, hsa-let-7d-3p, hsa-miR-1249-5p,
hsa-miR-767-5p, hsa-miR-548aq-5p, hsa-miR-4633-3p, hsa-miR-377-3p, hsa-miR-548n, hsa-miR-6836-5p, hsa-miR-218-5p, hsa-miR-891b, hsa-miR-1825, hsa-miR-922, hsa-miR-183-5p, hsa-miR-135b-3p, hsa-miR-4651, hsa-miR-6828-5p, hsa-miR-4722-5p, hsa-miR-409-3p, hsa-miR-3666, hsa-miR-4311, hsa-miR-7114-3p, hsa-miR-548z, hsa-miR-3151-5p, hsa-miR-6805-3p, hsa-miR-4509, hsa-miR-653-5p, hsa-miR-5685,
hsa-miR-3120-5p, hsa-miR-6514-5p, hsa-miR-4497, hsa-miR-3064-5p, hsa-miR-548b-5p, hsa-miR-766-5p, hsa-miR-6816-5p, hsa-miR-520b-3p, hsa-miR-29b-3p, hsa-miR-6845-3p, hsa-miR-6805-5p, hsa-miR-2681-3p, hsa-miR-6841-3p, hsa-miR-371b-5p, hsa-miR-6809-3p, hsa-miR-212-3p, hsa-miR-25-5p, hsa-miR-652-5p, hsa-miR-190a-3p, hsa-miR-29c-3p, hsa-miR-4731-5p, hsa-miR-1228-3p, hsa-miR-874-5p, hsa-miR-1827, hsa-miR-423-3p,
hsa-miR-505-3p, hsa-miR-4457, hsa-miR-32-5p, hsa-miR-17-5p, hsa-miR-4680-3p, hsa-miR-6803-5p, hsa-let-7c-5p, hsa-miR-450b-5p, hsa-miR-4324, hsa-miR-29a-3p, hsa-miR-592, hsa-miR-4267, hsa-miR-1287-5p, hsa-miR-6742-3p, hsa-miR-4522, hsa-miR-550a-5p, hsa-miR-642a-5p, hsa-miR-186-3p, hsa-miR-572, hsa-miR-4750-3p, hsa-miR-6742-5p, hsa-miR-133b, hsa-miR-6846-3p, hsa-miR-4490, hsa-miR-514b-5p,
hsa-miR-18b-5p, hsa-miR-3182, hsa-miR-134-3p, hsa-miR-106b-3p, hsa-miR-4519, hsa-miR-431-5p, hsa-miR-3671, hsa-miR-7515, hsa-miR-5585-5p, hsa-miR-128-3p, hsa-miR-548ax, hsa-miR-2117, hsa-miR-4757-5p, hsa-miR-1203, hsa-miR-19b-3p, hsa-miR-511-3p, hsa-miR-4704-3p, hsa-miR-4433b-5p, hsa-miR-185-3p, hsa-miR-32-3p, hsa-miR-6846-5p, hsa-miR-3616-3p, hsa-miR-6891-3p, hsa-miR-6716-3p, hsa-miR-2115-3p,
hsa-miR-149-3p, hsa-miR-4797-5p, hsa-miR-561-5p, hsa-miR-4330, hsa-miR-30a-3p, hsa-miR-4504, hsa-miR-642a-3p, hsa-miR-197-5p, hsa-miR-6826-3p, hsa-miR-1908-5p, hsa-miR-410-3p, hsa-miR-6872-3p, hsa-miR-1343-5p, hsa-miR-6795-3p, hsa-miR-548ab, hsa-miR-6739-5p, hsa-miR-744-3p, hsa-miR-3130-3p, hsa-let-7e-5p, hsa-miR-4448, hsa-miR-4691-3p, hsa-miR-1304-3p, hsa-miR-455-3p, hsa-miR-511-5p, hsa-miR-548aq-3p,
hsa-miR-671-5p, hsa-miR-424-5p, hsa-miR-5590-3p, hsa-miR-197-3p, hsa-miR-6835-5p, hsa-miR-4671-3p, hsa-miR-7111-3p, hsa-miR-205-5p, hsa-miR-4685-3p, hsa-miR-944, hsa-miR-939-3p, hsa-miR-4438, hsa-miR-4723-5p, hsa-miR-3977, hsa-miR-3189-3p, hsa-miR-122-3p, hsa-miR-3622a-5p, hsa-miR-3074-5p, hsa-miR-764, hsa-miR-27a-3p, hsa-miR-4296, hsa-miR-143-5p, hsa-miR-4422, hsa-miR-346, hsa-miR-6835-3p,
hsa-miR-7978, hsa-miR-6819-5p, hsa-miR-939-5p, hsa-miR-20a-5p, hsa-miR-502-5p, hsa-miR-31-3p, hsa-miR-651-5p, hsa-miR-5590-5p, hsa-miR-6857-3p, hsa-miR-140-5p, hsa-miR-2467-3p, hsa-miR-4656, hsa-miR-106a-3p, hsa-miR-6736-3p, hsa-miR-3622a-3p, hsa-miR-18a-5p, hsa-miR-4723-3p, hsa-miR-548s, hsa-miR-1287-3p, hsa-miR-8063, hsa-miR-548e-3p, hsa-miR-199a-5p, hsa-miR-142-3p, hsa-miR-7703, hsa-miR-6499-3p,
hsa-miR-4329, hsa-miR-633, hsa-miR-362-3p, hsa-miR-6715b-3p, hsa-miR-4426, hsa-miR-532-3p, hsa-miR-508-5p, hsa-miR-4786-3p, hsa-miR-6806-5p, hsa-miR-6133, hsa-miR-1224-3p, hsa-miR-4698, hsa-miR-6506-5p, hsa-miR-4799-5p, hsa-miR-4717-3p, hsa-miR-497-5p, hsa-miR-6502-3p, hsa-miR-4447, hsa-miR-548aj-5p, hsa-miR-6860, hsa-miR-202-3p, hsa-miR-6855-5p, hsa-miR-608, hsa-miR-6862-3p, hsa-miR-6825-5p,
hsa-miR-4728-5p, hsa-miR-1180-3p, hsa-miR-212-5p, hsa-miR-924, hsa-miR-6765-5p, hsa-miR-6790-3p, hsa-miR-7845-5p, hsa-miR-7114-5p, hsa-miR-7153-5p, hsa-miR-425-5p, hsa-miR-1237-3p, hsa-miR-4433b-3p, hsa-miR-485-5p, hsa-miR-548o-5p, hsa-miR-6878-3p, hsa-miR-6873-5p, hsa-miR-4273, hsa-miR-542-3p, hsa-miR-6807-3p, hsa-miR-367-5p, hsa-miR-122b-5p, hsa-miR-376c-3p, hsa-miR-6515-3p, hsa-miR-223-5p, hsa-miR-335-3p,
hsa-miR-1268b, hsa-miR-6838-5p, hsa-miR-548ad-3p, hsa-miR-3122, hsa-miR-4659b-5p, hsa-miR-3616-5p, hsa-miR-4786-5p, hsa-miR-3124-3p, hsa-miR-106a-5p, hsa-miR-6731-5p, hsa-miR-7151-3p, hsa-miR-410-5p, hsa-miR-5010-3p, hsa-miR-1468-3p

microRNA set: Purine metabolism
